GO term: receptor internalization
Species: Xenopus laevis
Database: Gene Ontology annotations
Description: A receptor-mediated endocytosis process that results in the movement of receptors from the plasma membrane to the inside of the cell. The process begins when cell surface receptors are monoubiquitinated following ligand-induced activation. Receptors are subsequently taken up into endocytic vesicles from where they are either targeted to the lysosome or vacuole for degradation or recycled back to the plasma membrane.
Identifier: GO:0031623
Parent terms: is a receptor-mediated endocytosis
Child terms with annotated genes: insulin receptor internalization (1)
Aspect: biological process
Evidence codes: IEA electronic annotation

Genes annotated directly (2):
- tfrc.L (transferrin receptor L homeolog): acts upstream of or within, IEA
- tfrc.S (transferrin receptor S homeolog): acts upstream of or within, IEA

Further genes annotated to more specific terms (1):
lmbrd1.L
